Organism: Drosophila melanogaster
Source: TransmiR v3, ChIP-seq

Level 1: binding at a predicted promoter (156):
dme-bantam, dme-let-7, dme-mir-10, dme-mir-100, dme-mir-1003, dme-mir-1005, dme-mir-1006, dme-mir-1007, dme-mir-1008, dme-mir-1009, dme-mir-1010, dme-mir-1012, dme-mir-1013, dme-mir-1015, dme-mir-1016, dme-mir-11, dme-mir-11182, dme-mir-12, dme-mir-125, dme-mir-13b-2, dme-mir-14, dme-mir-184, dme-mir-190, dme-mir-2281, dme-mir-2282,
dme-mir-2283, dme-mir-2489, dme-mir-2491, dme-mir-2492, dme-mir-2493, dme-mir-2494, dme-mir-2495, dme-mir-2498, dme-mir-2500, dme-mir-2501, dme-mir-2535b, dme-mir-263a, dme-mir-275, dme-mir-276a, dme-mir-277, dme-mir-278, dme-mir-279, dme-mir-281-1, dme-mir-281-2, dme-mir-282, dme-mir-283, dme-mir-284, dme-mir-2a-1, dme-mir-2a-2, dme-mir-2b-1,
dme-mir-2b-2, dme-mir-303, dme-mir-304, dme-mir-305, dme-mir-306, dme-mir-308, dme-mir-310, dme-mir-311, dme-mir-312, dme-mir-313, dme-mir-317, dme-mir-318, dme-mir-31a, dme-mir-31b, dme-mir-33, dme-mir-34, dme-mir-3641, dme-mir-3642, dme-mir-3643, dme-mir-3644, dme-mir-3645, dme-mir-375, dme-mir-4909, dme-mir-4911, dme-mir-4912,
dme-mir-4913, dme-mir-4914, dme-mir-4915, dme-mir-4917, dme-mir-4918, dme-mir-4919, dme-mir-4940, dme-mir-4941, dme-mir-4943, dme-mir-4944, dme-mir-4945, dme-mir-4946, dme-mir-4949, dme-mir-4951, dme-mir-4952, dme-mir-4953, dme-mir-4954, dme-mir-4955, dme-mir-4956, dme-mir-4957, dme-mir-4958, dme-mir-4960, dme-mir-4961, dme-mir-4962, dme-mir-4964,
dme-mir-4965, dme-mir-4967, dme-mir-4968, dme-mir-4969, dme-mir-4970, dme-mir-4971, dme-mir-4972, dme-mir-4974, dme-mir-4975, dme-mir-4977, dme-mir-4978, dme-mir-4980, dme-mir-4984, dme-mir-4985, dme-mir-4987, dme-mir-7, dme-mir-79, dme-mir-8, dme-mir-92a, dme-mir-92b, dme-mir-9370, dme-mir-9371, dme-mir-9372, dme-mir-9373, dme-mir-9374,
dme-mir-9375, dme-mir-9377, dme-mir-9378, dme-mir-9379, dme-mir-9380, dme-mir-9382, dme-mir-9383, dme-mir-9384, dme-mir-9388, dme-mir-956, dme-mir-965, dme-mir-966, dme-mir-967, dme-mir-970, dme-mir-980, dme-mir-982, dme-mir-986, dme-mir-988, dme-mir-989, dme-mir-991, dme-mir-992, dme-mir-994, dme-mir-995, dme-mir-996, dme-mir-997,
dme-mir-998, dme-mir-999, dme-mir-9b, dme-mir-9c, dme-mir-iab-4, dme-mir-iab-8

Transcription factor: enok (enoki mushroom)
